# Ticrynafen

Organism: Homo sapiens
Source: DSigDB
Evidence: text mining of abstracts

Genes named with it (2):
- CYP2B6 (cytochrome P450 family 2 subfamily B member 6): PMID 22329513, 22205778, 22933344, 20669986, 20530221, 21915887
- CYP2C8 (cytochrome P450 family 2 subfamily C member 8): PMID 22205778, 22205778, 22205778, 22205778, 22205778, 21321060
